# ICD10:L2

Organism: Homo sapiens
Source: DISEASES (Jensen lab), knowledge channel; confidence from 1 to 5

Genes annotated directly (7):
- ACTB (actin beta): confidence 2, AmyCo | confidence 4, AmyCo
- ACTG1 (actin gamma 1): confidence 2, AmyCo | confidence 4, AmyCo
- GSN (gelsolin): confidence 4, AmyCo | confidence 5, MedlinePlus
- KRT1 (keratin 1): confidence 3, AmyCo | confidence 4, AmyCo; UniProtKB-KW | confidence 5, MedlinePlus
- KRT14 (keratin 14): confidence 3, AmyCo | confidence 4, AmyCo; UniProtKB-KW | confidence 5, MedlinePlus
- KRT5 (keratin 5): confidence 3, AmyCo | confidence 4, AmyCo; UniProtKB-KW | confidence 5, MedlinePlus
- LGALS7 (galectin 7): confidence 2, AmyCo | confidence 4, AmyCo

Genes annotated directly: confidence 5, MedlinePlus (119):
- ABCA12 (ATP binding cassette subfamily A member 12)
- ADGRE2 (adhesion G protein-coupled receptor E2)
- AIRE (autoimmune regulator)
- ALDH18A1 (aldehyde dehydrogenase 18 family member A1)
- ALOX12B (arachidonate 12-lipoxygenase, 12R type)
- ALOXE3 (arachidonate epidermal lipoxygenase 3)
- ANGPT1 (angiopoietin 1)
- ATP2A2 (ATPase sarcoplasmic/endoplasmic reticulum Ca2+ transporting 2)
- ATP2C1 (ATPase secretory pathway Ca2+ transporting 1)
- ATP6AP1 (ATPase H+ transporting accessory protein 1)
- ATP6AP2 (ATPase H+ transporting accessory protein 2)
- ATP6V0A2 (ATPase H+ transporting V0 subunit a2)
- ATP6V1A (ATPase H+ transporting V1 subunit A)
- ATP6V1E1 (ATPase H+ transporting V1 subunit E1)
- ATP7A (ATPase copper transporting alpha)
- BRAF (B-Raf proto-oncogene, serine/threonine kinase)
- BTNL2 (butyrophilin like 2)
- CA12 (carbonic anhydrase 12)
- CARD11 (caspase recruitment domain family member 11)
- CARD14 (caspase recruitment domain family member 14)
- CASP14 (caspase 14)
- CCL2 (C-C motif chemokine ligand 2)
- CERS3 (ceramide synthase 3)
- CLEC16A (C-type lectin domain containing 16A)
- CTC1 (CST telomere replication complex component 1)
- CTLA4 (cytotoxic T-lymphocyte associated protein 4)
- CTNNB1 (catenin beta 1)
- CYLD (CYLD lysine 63 deubiquitinase)
- CYP27B1 (cytochrome P450 family 27 subfamily B member 1)
- CYP4F22 (cytochrome P450 family 4 subfamily F member 22)
- EFEMP2 (EGF-like fibulin extracellular matrix protein 2)
- ELN (elastin)
- ERBB3 (erb-b2 receptor tyrosine kinase 3)
- ERCC6 (ERCC excision repair 6, chromatin remodeling factor)
- ERCC8 (ERCC excision repair 8, CSA ubiquitin ligase complex subunit)
- F12 (coagulation factor XII)
- FBLN5 (fibulin 5)
- FERMT1 (FERM domain containing kindlin 1)
- FGFR2 (fibroblast growth factor receptor 2)
- FGFR3 (fibroblast growth factor receptor 3)
- FLG (filaggrin)
- GSTM1 (glutathione S-transferase mu 1)
- HLA-A (major histocompatibility complex, class I, A)
- HLA-B (major histocompatibility complex, class I, B)
- HLA-C (major histocompatibility complex, class I, C)
- HLA-DMB (major histocompatibility complex, class II, DM beta)
- HLA-DPB1 (major histocompatibility complex, class II, DP beta 1)
- HLA-DQA1 (major histocompatibility complex, class II, DQ alpha 1)
- HLA-DQA2 (major histocompatibility complex, class II, DQ alpha 2)
- HLA-DQB1 (major histocompatibility complex, class II, DQ beta 1)
- HLA-DQB2 (major histocompatibility complex, class II, DQ beta 2)
- HLA-DRA (major histocompatibility complex, class II, DR alpha)
- HLA-DRB1 (major histocompatibility complex, class II, DR beta 1)
- HLA-DRB5 (major histocompatibility complex, class II, DR beta 5)
- HRAS (HRas proto-oncogene, GTPase)
- HS3ST6 (heparan sulfate-glucosamine 3-sulfotransferase 6)
- HSPA1B (heat shock protein family A (Hsp70) member 1B)
- ICOS (inducible T cell costimulator)
- IFNG (interferon gamma)
- IKBKG (inhibitor of nuclear factor kappa B kinase regulatory subunit gamma)
- IKZF4 (IKAROS family zinc finger 4)
- IL12B (interleukin 12B)
- IL13 (interleukin 13)
- IL16 (interleukin 16)
- IL1B (interleukin 1 beta)
- IL1RN (interleukin 1 receptor antagonist)
- IL2 (interleukin 2)
- IL23R (interleukin 23 receptor)
- IL2RA (interleukin 2 receptor subunit alpha)
- IL31RA (interleukin 31 receptor A)
- IL4 (interleukin 4)
- KLRK1 (killer cell lectin like receptor K1)
- KNG1 (kininogen 1)
- KRAS (KRas proto-oncogene, GTPase)
- KRT10 (keratin 10)
- KRT13 (keratin 13)
- KRT4 (keratin 4)
- LIPN (lipase family member N)
- LTA (lymphotoxin alpha)
- LTBP4 (latent transforming growth factor beta binding protein 4)
- MICA (MHC class I polypeptide-related sequence A)
- MIF (macrophage migration inhibitory factor)
- MTHFR (methylenetetrahydrofolate reductase)
- MYOF (myoferlin)
- NCSTN (nicastrin)
- NIPAL4 (NIPA like domain containing 4)
- NLRP1 (NLR family pyrin domain containing 1)
- NOS3 (nitric oxide synthase 3)
- NOTCH4 (notch receptor 4)
- NRAS (NRAS proto-oncogene, GTPase)
- OSMR (oncostatin M receptor)
- PIK3CA (phosphatidylinositol-4,5-bisphosphate 3-kinase catalytic subunit alpha)
- PLG (plasminogen)
- PNPLA1 (patatin like domain 1, omega-hydroxyceramide transacylase)
- POFUT1 (protein O-fucosyltransferase 1)
- POGLUT1 (protein O-glucosyltransferase 1)
- PRDX5 (peroxiredoxin 5)
- PSEN1 (presenilin 1)
- PSENEN (presenilin enhancer, gamma-secretase subunit)
- PTPN22 (protein tyrosine phosphatase non-receptor type 22)
- PYCR1 (pyrroline-5-carboxylate reductase 1)
- RAET1L (retinoic acid early transcript 1L)
- RECQL4 (RecQ like helicase 4)
- SERPING1 (serpin family G member 1)
- SH3BP2 (SH3 domain binding protein 2)
- SPINK5 (serine peptidase inhibitor Kazal type 5)
- STX17 (syntaxin 17)
- TEK (TEK receptor tyrosine kinase)
- TERC (telomerase RNA component)
- TGM1 (transglutaminase 1)
- TGM5 (transglutaminase 5)
- TLR1 (toll like receptor 1)
- TNF (tumor necrosis factor)
- TRAF1 (TNF receptor associated factor 1)
- TRAF3IP2 (TRAF3 interacting protein 2)
- TSBP1 (testis expressed basic protein 1)
- ULBP3 (UL16 binding protein 3)
- USB1 (U6 snRNA biogenesis phosphodiesterase 1)
- UVSSA (UV stimulated scaffold protein A)

Genes annotated directly: confidence 5, MedlinePlus | confidence 4, UniProtKB-KW (22):
LAMC2, PLEC, LAMA3, SMARCAD1, TINF2, GJB4, RTEL1, LAMB3, COL7A1, KRT17, ITGA6, NHP2, ITGB4, GJA1, COL17A1, TERT, NOP10, SLURP1, WRAP53, KRT83, GJB3, DKC1

Genes annotated directly: confidence 4, UniProtKB-KW (42):
- AAGAB (alpha and gamma adaptin binding protein)
- ABCB6 (ATP binding cassette subfamily B member 6 (LAN blood group))
- ACD (ACD shelterin complex subunit and telomerase recruitment factor)
- AQP5 (aquaporin 5)
- CAST (calpastatin)
- CD151 (CD151 molecule (Raph blood group))
- CTSC (cathepsin C)
- DCLRE1B (DNA cross-link repair 1B)
- DSG1 (desmoglein 1)
- DSP (desmoplakin)
- DST (dystonin)
- ENOSF1 (enolase superfamily member 1)
- EXPH5 (exophilin 5)
- GJB2 (gap junction protein beta 2)
- GJB6 (gap junction protein beta 6)
- ITGA3 (integrin subunit alpha 3)
- JUP (junction plakoglobin)
- KANK2 (KN motif and ankyrin repeat domains 2)
- KDSR (3-ketodihydrosphingosine reductase)
- KLHL24 (kelch like family member 24)
- KRT16 (keratin 16)
- KRT6A (keratin 6A)
- KRT6B (keratin 6B)
- KRT6C (keratin 6C)
- KRT9 (keratin 9)
- LORICRIN (loricrin cornified envelope precursor protein)
- MBTPS2 (membrane bound transcription factor peptidase, site 2)
- PARN (poly(A)-specific ribonuclease)
- PERP (p53 apoptosis effector related to PMP22)
- POMP (proteasome maturation protein)
- RHBDF2 (rhomboid 5 homolog 2)
- RSPO1 (R-spondin 1)
- SASH1 (SAM and SH3 domain containing 1)
- SERPINB7 (serpin family B member 7)
- SNAP29 (synaptosome associated protein 29)
- TAT (tyrosine aminotransferase)
- TRPM4 (transient receptor potential cation channel subfamily M member 4)
- TRPV3 (transient receptor potential cation channel subfamily V member 3)
- TUFT1 (tuftelin 1)
- TYMS (thymidylate synthetase)
- VPS33B (VPS33B late endosome and lysosome associated)
- WNT10A (Wnt family member 10A)

Genes annotated directly: confidence 4, AmyCo (11):
APOA1, LAMA1, INS, CST3, APOE, ACTA2, APCS, C3, C9, APOA4, SERPINA1
